NPTXR
Homo sapiens, Harmonizome dataset Pathway Commons Protein-Protein Interactions

neuronal pentraxin receptor. This gene encodes a protein similar to the rat neuronal pentraxin receptor. The rat pentraxin receptor is an integral membrane protein that is thought to mediate neuronal uptake of the snake venom toxin, taipoxin, and its transport into the synapses. Studies in rat indicate that translation of this mRNA initiates at a non-AUG (CUG) codon. This may also be true for mouse and human, based on strong sequence conservation amongst these species. [provided by RefSeq, Jul 2008] (NCBI Entrez Gene Database, 23467)

Link: http://www.ncbi.nlm.nih.gov/gene/23467
Set type: interacting protein
Association: protein-protein associations from low-throughput or high-throughput protein-protein interaction data
Measurement: association by data aggregation

Genes (3):
- NPTX1 (neuronal pentraxin 1)
- NPTX2 (neuronal pentraxin 2)
- RCN2 (reticulocalbin 2)
